serine-type exopeptidase activity
Dictyostelium discoideum, Gene Ontology annotations

Catalysis of the hydrolysis of a peptide bond not more than three residues from the N- or C-terminus of a polypeptide chain by a catalytic mechanism that involves a catalytic triad consisting of a serine nucleophile that is activated by a proton relay involving an acidic residue (e.g. aspartate or glutamate) and a basic residue (usually histidine).

Identifier: GO:0070008
Parent terms: is a serine-type peptidase activity; is a exopeptidase activity
Child terms with annotated genes: serine-type carboxypeptidase activity (4); tripeptidyl-peptidase activity (5)
Aspect: molecular function
Evidence codes: IEA electronic annotation

Genes annotated directly: enables, IEA (8):
DDB_G0274663, DDB_G0278299, DDB_G0289231, DDB_G0289749, DDB_G0290139, DDB_G0290409, DDB_G0292476, DDB_G0293014

Further genes annotated to more specific terms (9):
DDB_G0274511, DDB_G0280105, DDB_G0283033, DDB_G0287357, DDB_G0290333, DDB_G0291912, pscA, tpp1, V4-7
